PMC9528698-NIHMS1835045-supplement-Supp Table 26.Xlsx-Control TTN-Gene TTN
Homo sapiens, Enrichr library Rummagene kinases

Study: PMC9528698
Set type: gene sets mined from supplementary tables of open-access papers
Resource: https://rummagene.com/

Genes (91):
- ADA (adenosine deaminase)
- ADAMTS6 (ADAM metallopeptidase with thrombospondin type 1 motif 6)
- ADAMTS9 (ADAM metallopeptidase with thrombospondin type 1 motif 9)
- ANGPT2 (angiopoietin 2)
- ANKDD1A (ankyrin repeat and death domain containing 1A)
- BICDL1 (BICD family like cargo adaptor 1)
- BTBD19 (BTB domain containing 19)
- CCL2 (C-C motif chemokine ligand 2)
- CD44 (CD44 molecule (IN blood group))
- CDH20 (cadherin 20)
- CMTM8 (CKLF like MARVEL transmembrane domain containing 8)
- CNTN5 (contactin 5)
- COL1A1 (collagen type I alpha 1 chain)
- COL6A2 (collagen type VI alpha 2 chain)
- EFCAB5 (EF-hand calcium binding domain 5)
- EPHA2 (EPH receptor A2)
- EPS8L1 (EPS8 signaling adaptor L1)
- FAM110B (family with sequence similarity 110 member B)
- FAM43A (family with sequence similarity 43 member A)
- FBLIM1 (filamin binding LIM protein 1)
- FGF10 (fibroblast growth factor 10)
- FGF7 (fibroblast growth factor 7)
- G0S2 (G0/G1 switch 2)
- GABBR2 (gamma-aminobutyric acid type B receptor subunit 2)
- GGT5 (gamma-glutamyltransferase 5)
- GPAT2 (glycerol-3-phosphate acyltransferase 2, mitochondrial)
- GRIK1 (glutamate ionotropic receptor kainate type subunit 1)
- GRIN3A (glutamate ionotropic receptor NMDA type subunit 3A)
- GRXCR2 (glutaredoxin and cysteine rich domain containing 2)
- HGF (hepatocyte growth factor)
- ISYNA1 (inositol-3-phosphate synthase 1)
- ITPRID1 (ITPR interacting domain containing 1)
- KAZN (kazrin, periplakin interacting protein)
- KCNJ8 (potassium inwardly rectifying channel subfamily J member 8)
- KCNQ1 (potassium voltage-gated channel subfamily Q member 1)
- LDHAL6A (lactate dehydrogenase A like 6A)
- LDHAL6B (lactate dehydrogenase A like 6B)
- LGALS2 (galectin 2)
- LIN7B (lin-7 cell polarity scaffold B)
- LTBR (lymphotoxin beta receptor)
- LURAP1L (leucine rich adaptor protein 1 like)
- MAP3K8 (mitogen-activated protein kinase kinase kinase 8)
- MAPT (microtubule associated protein tau)
- MARCKS (myristoylated alanine rich protein kinase C substrate)
- MATCAP1 (microtubule associated tyrosine carboxypeptidase 1)
- MCAM (melanoma cell adhesion molecule)
- MCC (MCC regulator of Wnt signaling pathway)
- MCM10 (minichromosome maintenance 10 replication initiation factor)
- MEST (mesoderm specific transcript)
- MGST1 (microsomal glutathione S-transferase 1)
- MIDN (midnolin)
- MT1X (metallothionein 1X)
- MT2A (metallothionein 2A)
- NAV1 (neuron navigator 1)
- NFE2L3 (NFE2 like bZIP transcription factor 3)
- NID2 (nidogen 2)
- NR2F2 (nuclear receptor subfamily 2 group F member 2)
- NT5DC2 (5'-nucleotidase domain containing 2)
- NUAK1 (NUAK family kinase 1)
- OLFM2 (olfactomedin 2)
- OSBPL10 (oxysterol binding protein like 10)
- OSMR (oncostatin M receptor)
- PAPPA2 (pappalysin 2)
- PDE10A (phosphodiesterase 10A)
- PDGFRB (platelet derived growth factor receptor beta)
- PI15 (peptidase inhibitor 15)
- PLA2G2A (phospholipase A2 group IIA)
- PLEKHG3 (pleckstrin homology and RhoGEF domain containing G3)
- PNKP (polynucleotide kinase 3'-phosphatase)
- PNRC1 (proline rich nuclear receptor coactivator 1)
- PPP1R17 (protein phosphatase 1 regulatory subunit 17)
- PTP4A3 (protein tyrosine phosphatase 4A3)
- RAB3D (RAB3D, member RAS oncogene family)
- REM1 (RRAD and GEM like GTPase 1)
- SERPINE3 (serpin family E member 3)
- SH2B3 (SH2B adaptor protein 3)
- SH2D3C (SH2 domain containing 3C)
- SLC7A5 (solute carrier family 7 member 5)
- SNCG (synuclein gamma)
- SREBF1 (sterol regulatory element binding transcription factor 1)
- SSBP4 (single stranded DNA binding protein 4)
- SSTR2 (somatostatin receptor 2)
- ST3GAL5 (ST3 beta-galactoside alpha-2,3-sialyltransferase 5)
- STAC (SH3 and cysteine rich domain)
- STX16 (syntaxin 16)
- SYNGAP1 (synaptic Ras GTPase activating protein 1)
- SYPL2 (synaptophysin like 2)
- TEX14 (testis expressed 14, intercellular bridge forming factor)
- TGFBI (transforming growth factor beta induced)
- TP53I11 (tumor protein p53 inducible protein 11)
- ZNF521 (zinc finger protein 521)
